GO term: carnitine transport
Species: Drosophila melanogaster
Database: Gene Ontology annotations
Description: The directed movement of carnitine into, out of or within a cell, or between cells, by means of some agent such as a transporter or pore. Carnitine is a compound that participates in the transfer of acyl groups across the inner mitochondrial membrane.
Identifier: GO:0015879
Synonyms: vitamin Bt transport
Parent terms: is a amino-acid betaine transport
Child terms with annotated genes: carnitine transmembrane transport (3)
Aspect: biological process
Evidence codes: IMP mutant phenotype

Genes annotated directly (1):
- CG6126 (uncharacterized protein): involved in, IMP PMID:39847335

Further genes annotated to more specific terms (2):
colt, MME1
